Disease: Gastrointestinal perforation
Species: Homo sapiens
Database: DisGeNET, all sources
UMLS: C0151664
Class: Disease or Syndrome

Score below 0.1, mostly text-mined (6):
- EGFR (epidermal growth factor receptor)
- IL6 (interleukin 6)
- MT-CO2 (mitochondrially encoded cytochrome c oxidase II)
- PTGS2 (prostaglandin-endoperoxide synthase 2)
- TNXB (tenascin XB)
- MTCO2P12 (MT-CO2 pseudogene 12)
